Trypanosoma brucei gambiense: curated Gene Ontology annotations
Source: UniProt-GOA
Evidence codes: IDA direct assay

cytoplasm (cellular component, GO:0005737)
- O61120 (mRNA guanylyltransferase): located in, IDA; located in, IDA PMID:26038549

RNA capping (biological process, GO:0036260)
- O61120: acts upstream of or within, IDA PMID:26038549

ATP-dependent polyribonucleotide 5'-hydroxyl-kinase activity (molecular function, GO:0051736)
- O61120: NOT enables, IDA PMID:26038549

GMP binding (molecular function, GO:0019002)
- O61120: enables, IDA PMID:9671471

RNA guanylyltransferase activity (molecular function, GO:0008192)
- O61120: enables, IDA PMID:26038549
